Organism: Sus scrofa
Source: Gene Ontology annotations
Aspect: molecular function
Evidence codes: IEA electronic annotation

Genes annotated directly (2):
- APLN: enables, IEA
- APELA: enables, IEA

GO term: apelin receptor binding
Binding to an apelin receptor.
Identifier: GO:0031704
Synonyms: APJ receptor binding
Parent terms: is a neuropeptide receptor binding
